# HSF2 (heat shock transcription factor 2)

Organism: Homo sapiens
Source: ChEA3 tissue library, osteoblast
Content: genes co-expressed with the factor in samples of this tissue

Co-expressed genes (300):
HSPA14, CCDC138, ZNF530, TRMT10C, NOL11, POC5, GLMN, ZNF256, PGBD1, NUP54, NDUFAF5, CTSV, EXOSC9, PHF6, UBA2, FANCB, MIS12, RAD54B, NGDN, TFAM, PLRG1, COIL, YEATS4, CDC23, CNOT7,
SHLD3, SLF1, SAAL1, COCH, ACTL6A, FASTKD3, AAGAB, ORC3, CDC5L, IPO5P1, UMPS, RAMAC, C1QL4, NIPSNAP2, CHRNA5, TCP1, EMG1, CCT2, SRSF3, POLE2, DHFRP1, IPO11, ZFAND6, ADAM11, INTS14,
POLR3C, CYP4F2, REEP1, PRIM1, KANSL2, CHAC2, TBCE, SPINK2, NSL1, CSE1L, COPS4, TEFM, TMEM183A, NUDCD1, CCT8, CGRRF1, SFMBT1, PRPSAP2, NUP107, NUP62CL, DEPDC7, EIF2S1, FKBPL, CENPP, NOC3L,
TUBA5P, SRR, RPP40, DHRS13, RFC3, RNF138, UTP18, SUV39H2, GLO1, COMMD10, LYPLA1, NUP88, NUP35, TNNI3, CEP72, ZNF410, BORA, MTFR1, PPP2CA, NAE1, GINS3, ATL2, CPSF3, TRMO, RTN4IP1,
NXT2, SLC38A3, EMID1, FANCL, H2AZ1, GINS2, RHEBL1, PSMC6, CLP1, PSMA5, LRR1, NUP37, MLF1, TDP1, WDR75, PLS1, RRP36, COQ3, NDUFA9, PSMD6, RBMX, LIN9, DIPK1B, CTPS2, UQCRFS1,
XRCC5, SNRNP25, ERCC8, SLBP, ATP5F1C, NIF3L1, TTC33, NT5C3A, PARP2, MAD2L1, WDR70, MTREX, ATP5PB, PRDX3, COPS3, KCNG3, APOO, TOMM22, POLR1C, VTA1, MSH2, PET117, NUDT21, KHK, MTCH2,
INTS12, VDAC3, TIGD3, PSMD14, SLC25A19, CDC25C, OSGEPL1, NTAQ1, ATRIP, MED27, GPR19, KATNA1, PSMB1, DIMT1, NIP7, ALKBH3, RAD18, AQP5, POLR2G, GNL3, KLRC2, METTL16, BNIP1, PCNA, GLS2,
RBBP7, CDC7, ERI3, TRMT6, RFC5, CWF19L2, GZMA, SOX15, HNRNPK, PSMG1, NSMCE4A, CCT6A, CAMK2N2, PCGF6, CYRIB, PPIL1, HROB, TOP6BL, MRPL15, CCT5, HMGN4, MS4A12, NKX2-5, CCNH, ZW10,
TRAIP, ASNSD1, CCNA1, PSMA1, CRLF2, UIMC1, MRPL39, PPAT, USP44, MED6, FIRRM, SF3A3, MASTL, MRM3, STMN1, RAN, CCT4, RPAP3, COA1, MED21, ZNF35, BIK, PAK1IP1, RAE1, NDUFS3,
MYO5C, DDX52, ZWILCH, CYB5B, CCL7, PRELID3B, SMPDL3B, NXT1, TP53RK, ZBBX, SNRNP40, PADI3, DRG1, CISD1, CATSPERD, TIMM23, BUB3, CAMK4, ZNF695, TMSB15A, SMNDC1, QRSL1, CCL3, EIF3M, SKIC8,
POLE3, ZNF207, GLRX3, BCHE, XRCC6, HMGN2, DEPDC4, OR2B6, ABI3, PMF1, ZSCAN16, HAUS1, PARPBP, MRPL35, YWHAQ, LIN52, CSTF3, MCMBP, KLHL23, WRAP53, DBF4, C1QBP, MTFR2, HPF1, TEX10,
BNC1, BCL2A1, FARS2, TMEM38B, PM20D2, RNF8, ERI1, LSM2, MRPS31, DSN1, C3orf38, INPP5J, CASP6, OLA1, OSER1, SLC25A17, JPT1, TMEM52, GLCE, CCL3L3, INTS7, PPP1CC, RPP30, TDRKH, CKS1B
